# mitotic spindle organization

Organism: Candida dubliniensis CD36
Source: Gene Ontology annotations
Aspect: biological process
Evidence codes: IEA electronic annotation

A process that is carried out at the cellular level which results in the assembly, arrangement of constituent parts, or disassembly of the microtubule spindle during a mitotic cell cycle.

Genes annotated directly (1):
- TUB1 (alpha-tubulin): acts upstream of or within, IEA

Further genes annotated to more specific terms (8):
- AFL1 (inositol polyphosphate kinase)
- CD36_32280 (uncharacterized protein)
- CD36_34770 (uncharacterized protein)
- CMD1 (calmodulin)
- KAR3 (Kar3p)
- NUF2 (kinetochore-associated Ndc80 complex subunit)
- SPC98 (Spc98p)
- TUB4 (gamma-tubulin)

Identifier: GO:0007052
Synonyms: mitotic spindle organisation; spindle organization and biogenesis during mitosis
Parent terms: is a spindle organization; is a microtubule cytoskeleton organization involved in mitosis
Child terms with annotated genes: mitotic spindle elongation (4); mitotic spindle formation (spindle phase one) (1); mitotic spindle assembly (8)
